# Cholesterol (HMDB00067)

Organism: Homo sapiens
Source: Enrichr library HMDB Metabolites
Set type: enzymes and proteins linked to a metabolite
Resource: http://www.hmdb.ca/downloads

Genes (14):
CYP11A1, SOAT1, CYP46A1, APOA1, ABCA1, CYP7A1, SOAT2, LCAT, CYP27A1, DHCR24, CH25H, CEL, LIPA, DHCR7
